# SUP-B15

Organism: Homo sapiens
Source: Harmonizome dataset Sanger Dependency Map Cancer Cell Line Proteomics
Set type: cell line
Association: gene-cell line associations by differential expression of genes across cell lines
Measurement: protein expression by mass spectrometry

cell line derived from B-Lymphoblastic Leukemia Tumour (Cell Model Passports, SIDM01176)

Higher abundance (99):
- ABCB10 (ATP binding cassette subfamily B member 10)
- ADAMTS12 (ADAM metallopeptidase with thrombospondin type 1 motif 12)
- AGK (acylglycerol kinase)
- AKR1A1 (aldo-keto reductase family 1 member A1)
- APOL4 (apolipoprotein L4)
- ARHGAP30 (Rho GTPase activating protein 30)
- ARMC1 (armadillo repeat containing 1)
- ARPP19 (cAMP regulated phosphoprotein 19)
- ASB7 (ankyrin repeat and SOCS box containing 7)
- ASF1B (anti-silencing function 1B histone chaperone)
- BCL11A (BCL11 transcription factor A)
- BMP2K (BMP2 inducible kinase)
- BOD1L1 (biorientation of chromosomes in cell division 1 like 1)
- C12orf57 (chromosome 12 open reading frame 57)
- C8orf33 (chromosome 8 open reading frame 33)
- CASP1 (caspase 1)
- CBFB (core-binding factor subunit beta)
- CENPM (centromere protein M)
- CEP97 (centrosomal protein 97)
- CIZ1 (CDKN1A interacting zinc finger protein 1)
- CLIP1 (CAP-Gly domain containing linker protein 1)
- CNOT11 (CCR4-NOT transcription complex subunit 11)
- COBLL1 (cordon-bleu WH2 repeat protein like 1)
- CTH (cystathionine gamma-lyase)
- CTTN (cortactin)
- DAGLB (diacylglycerol lipase beta)
- DCK (deoxycytidine kinase)
- DDA1 (DET1 and DDB1 associated 1)
- DENND2A (DENN domain containing 2A)
- DIAPH1 (diaphanous related formin 1)
- EIF4E2 (eukaryotic translation initiation factor 4E family member 2)
- ELF1 (E74 like ETS transcription factor 1)
- ENG (endoglin)
- ENGASE (endo-beta-N-acetylglucosaminidase)
- ERVK-5 (endogenous retrovirus group K member 5)
- F5 (coagulation factor V)
- FAM117B (family with sequence similarity 117 member B)
- FGFBP1 (fibroblast growth factor binding protein 1)
- FOXP1 (forkhead box P1)
- GGH (gamma-glutamyl hydrolase)
- GLRX (glutaredoxin)
- GPC4 (glypican 4)
- GTPBP3 (GTP binding protein 3, mitochondrial)
- HAUS4 (HAUS augmin like complex subunit 4)
- HSPB1 (heat shock protein family B (small) member 1)
- IRAK4 (interleukin 1 receptor associated kinase 4)
- ITIH2 (inter-alpha-trypsin inhibitor heavy chain 2)
- KCNH1 (potassium voltage-gated channel subfamily H member 1)
- KLF13 (KLF transcription factor 13)
- KMT2A (lysine methyltransferase 2A)
- KNTC1 (kinetochore associated 1)
- LIMD1 (LIM domain containing 1)
- MAD1L1 (mitotic arrest deficient 1 like 1)
- MAP7D3 (MAP7 domain containing 3)
- MDC1 (mediator of DNA damage checkpoint 1)
- MEF2D (myocyte enhancer factor 2D)
- MSRA (methionine sulfoxide reductase A)
- MYO18A (myosin XVIIIA)
- NNT (nicotinamide nucleotide transhydrogenase)
- PAG1 (phosphoprotein membrane anchor with glycosphingolipid microdomains 1)
- PARP1 (poly(ADP-ribose) polymerase 1)
- PGM2 (phosphoglucomutase 2)
- PHF6 (PHD finger protein 6)
- PLIN2 (perilipin 2)
- PPM1F (protein phosphatase, Mg2+/Mn2+ dependent 1F)
- PPP1CA (protein phosphatase 1 catalytic subunit alpha)
- PPP1R18 (protein phosphatase 1 regulatory subunit 18)
- PRDX1 (peroxiredoxin 1)
- PSME4 (proteasome activator subunit 4)
- RBBP4 (RB binding protein 4, chromatin remodeling factor)
- RNASEH2A (ribonuclease H2 subunit A)
- RNPC3 (RNA binding region (RNP1, RRM) containing 3)
- RPAP1 (RNA polymerase II associated protein 1)
- RPS26 (ribosomal protein S26)
- RUNX1 (RUNX family transcription factor 1)
- RXRB (retinoid X receptor beta)
- SACK1H (scaffolding CK1 anchoring protein H)
- SLC9D1 (solute carrier family 9 member D1)
- STAM (signal transducing adaptor molecule)
- STAU2 (staufen double-stranded RNA binding protein 2)
- STK39 (serine/threonine kinase 39)
- STMN3 (stathmin 3)
- STRBP (spermatid perinuclear RNA binding protein)
- SUN5 (Sad1 and UNC84 domain containing 5)
- THOC7 (THO complex subunit 7)
- TOP2A (DNA topoisomerase II alpha)
- TOP2B (DNA topoisomerase II beta)
- TUBGCP3 (tubulin gamma complex component 3)
- UBE2J1 (ubiquitin conjugating enzyme E2 J1)
- UCP1 (uncoupling protein 1)
- UHRF1 (ubiquitin like with PHD and ring finger domains 1)
- UNK (unk zinc finger)
- VTN (vitronectin)
- WDR48 (WD repeat domain 48)
- WFIKKN2 (WAP, follistatin/kazal, immunoglobulin, kunitz and netrin domain containing 2)
- ZFAND1 (zinc finger AN1-type containing 1)
- ZHX2 (zinc fingers and homeoboxes 2)
- ZMAT2 (zinc finger matrin-type 2)
- ZNF557 (zinc finger protein 557)

Lower abundance (99):
GNG12, SCFD2, MRPS11, ERLIN2, GALK2, NDUFA7, PPIE, DNAJC1, DNAJC16, NOA1, PPCDC, PNKD, NRAS, EDN3, ACTR6, YEATS4, SPRYD4, DHRS1, DDX27, YIPF5, EXOC5, ARHGAP4, MRPL28, ICAM1, MRPL4,
MRPS12, MPP2, ATP2B1, PDP1, SCFD1, GFER, MTIF2, ZC3H7A, MRPL49, UBXN6, DTX3L, ASB6, ABI2, HLA-E, ATAD1, SLC39A10, CYCS, ATP6V0A2, SDHB, DLST, MRPL46, MRPL34, LOC105371745, STARD9, MRPL18,
PLXNB2, MESTP1, HRAS, TACSTD2, EXOC3, RHEB, PAK1IP1, MRPL39, SAR1B, MPC2, RMDN3, TXN2, MGME1, NOM1, MRPL37, NOL9, POLR1B, CHTOP, SMG9, TSPAN3, MFN1, RAF1, SPATA16, NUDCD3, DDX56,
EHBP1L1, BCAT2, SLC25A12, GPAA1, STAU1, COPS7A, LOC105373961, INTS12, NIT1, MRPL41, MRPL44, ADAR, JAK1, MRPS25, MRPL3, GTF3C4, NDUFA8, CPT2, UQCRB, KPNA4, MRPL50, WDHD1, RDH14, MRPS14

Link: https://cellmodelpassports.sanger.ac.uk/passports/SIDM01176
